Gene list: panic disorder
Species: Homo sapiens
Database: Harmonizome dataset DISEASES Experimental Gene-Disease Association Evidence Scores
Description: An anxiety disorder that is characterized by unexpected and repeated episodes of intense fear accompanied by physical symptoms that may include chest pain, heart palpitations, shortness of breath, dizziness, or abdominal distress. (Human Disease Ontology, DOID_594)
Set type: disease
Association: gene-disease associations by integrating evidence from experimental studies
Measurement: genetic association by data aggregation from genome-wide association and other genetic association studies

Genes (16):
ANO2, PKP1, SDK2, CALCOCO1, SOX21, PLEKHG1, CLU, KCNA3, GRM7, ADAMTS20, CPT1C, TNFRSF21, SMOX, FAM174A, RAN, USP25
